Acf complex (ACF)
Drosophila melanogaster, FlyBase gene groups

Identifier: FBgg0000297
Parent terms: subgroup of Iswi complexes (ISWI)

Members (2):
- Acf (ATP-dependent chromatin assembly factor large subunit)
- Iswi (Imitation SWI)
